microRNA set: BUD13
Species: Homo sapiens
Database: miEAA, NPInter mature

microRNAs (2):
- hsa-miR-1915-3p
- hsa-miR-140-3p
